Organism: Homo sapiens
Source: ChEA3 tissue library, heart
Content: genes co-expressed with the factor in samples of this tissue

Co-expressed genes (300):
ETAA1, FIGNL1, ZNF823, KIAA1586, ZNF627, TXNDC16, DESI2, IFT88, ARL6, LRRC40, MAPK8, SMARCAD1, DCLRE1A, USP1, CRNKL1, MIS18BP1, PALS1, AASDH, SLC30A6, NEDD1, LIN54, ASTE1, ZKSCAN4, ZNF184, FANCL,
TOPBP1, WDR35, SIKE1, ZNF644, RAD54B, C4orf46, RMI1, MANEA, SMAD5, UBTD2, CEP162, WDR5B, ZMYM1, ING3, POLR2B, HYLS1, ZNF614, GPATCH2, NUDT21, MED7, ZNF107, ZNF443, SUZ12, ATF2, TOP2B,
SLF1, CDC23, LRP6, CCDC15, CMTR2, ZBTB33, ESCO2, ALG6, SAXO6, PRPF39, DDX20, ZNF678, KIAA1143, ZBTB6, GEN1, THAP12, PGBD1, HAUS6, ELMOD2, GORAB, ARMCX5, TOPORS, ZNF92, TAF1B, RNGTT,
DCPH1, ZNF681, OSBPL8, ERI2, ARL5B, MEX3C, ITGB3BP, ZNF35, PIBF1, KBTBD7, EXOC5, TTK, ZUP1, TAF2, SUV39H2, WDCP, SPATA7, TRIM36, DEK, IREB2, NBN, ZW10, RPAP3, SRBD1, ZNF501,
NDC1, ZNF836, ZNF709, ZNF518B, PPP4R3A, GAS2L3, MIS12, RBM12, WDR48, ATG5, KIF20B, PDIK1L, ARL13B, THUMPD1, ZNF12, METTL18, SPIN1, CENPQ, FASTKD3, WDR76, MAP10, VPS54, EEF1AKMT2, FANCB, RBAK,
GSKIP, ZIK1, SF3B1, STAG1, RLIG1, ACTL6A, ASPM, U2SURP, RAD18, DDX52, YAE1, DSN1, GSTCD, ANAPC1, RRP15, RBBP8, FAM111B, ZNF254, DCK, RALGPS2, CGGBP1, TFAM, SMC6, NOC3L, SRFBP1,
KLHL9, EXTL2, ASF1A, CENPK, PRTFDC1, QSER1, SEPTIN10, ZSCAN12, ZBED8L, ZKSCAN5, MPHOSPH9, REST, RBBP9, XRCC5, PANK3, ABHD17B, ZNF138, GMFB, RAP2A, CNOT7, PPP4R1, PRMT9, PYGO1, AGPS, ZNF214,
RNF138, ETNK1, N4BP2, ZNF230, KMT5B, EXOSC9, PKN2, ZNF432, VPS35, TRMT11, ZMYM4, TPP2, PWWP2A, MAP3K7, BARD1, CEP57, ZNF416, GTF2B, BCLAF1, PPIL4, NUF2, RTKN2, CDK6, MIB1, DHX40,
DDX50, GPRASP3, ESCO1, VEZT, TGDS, POLR3F, CUL2, ZNF700, BORA, ZSCAN16, TMTC3, ZNF616, MTMR2, DDX18, BAG4, RYK, CFAP418, CD2AP, RLF, RBM27, C10orf88, RBL1, ZDHHC13, USP51, CCNT2,
CSRNP3, BLOC1S5, CENPE, NUP35, CNOT6, DEPDC1, LRRCC1, RP11-255H23.2, RAD51B, UBA6, RAD21, SNX4, SESTD1, CDK14, NIPAL1, PCGF6, ZNF14, HAT1, EML5, INTS2, ZBTB41, SP4, PTBP2, NXT2, SCYL3,
SWT1, RCBTB1, MAP2K4, MAN1A2, YEATS4, PDS5B, HLTF, PDCL, SKIL, GPSM2, ICE1, LEMD3, GPBP1, ZNF155, ZNF551, ZDHHC17, BTBD7, ABRAXAS2, TRIM37, CIP2A, LZIC, TMPO, ZNF623, TAF5, RPGRIP1L,
MIER3, BBS10, RADX, CCDC77, ZNF697, PRPF40A, PPWD1, TRIM23, CENPC, HNRNPR, DCAF13, WAPL, ITCH, EIF4G2, MYNN, MAGOHB, KIF14, SFR1, NAA35, ZC2HC1A, SACM1L, UBE2T, JMJD1C, PIK3R4, APAF1

Transcription factor: ZNF180 (zinc finger protein 180)
